Organism: Homo sapiens
Source: ChEA3 tissue library, upper GI
Content: genes co-expressed with the factor in samples of this tissue

Co-expressed genes (300):
ADCY9, SIAE, SCAND3, CTC1, DDX39B, TAF1D, GNL3, NOP56, CSKMT, RABGGTB, TMC5, CCAR1, EIF4A2, RP11-701H24.9, UBAP2, HES7, BLTP3A, NOP58, TMEM107, SNHG32, DKC1, RACK1, DPP9, RANBP1, RBMX,
PHB2, TRO, WBP1, CDC5L, RPL3, UBAP2L, NOP53, TEX101, EEF1A1P5, MTRNR2L4, NPM1P14, RPL21, FCGR2A, RPL17, RPL23A, FSD2, VMP1, COX7C, ZNF638, NDUFS7, MAPK9, C19orf48P, GNPTAB, CCNL1, SPPL2B,
UST, FEM1B, RP11-345J4.3, H4C16, MAGED4, ADCY3, KLF13, KMT2D, HINT3, SETP5, DNM1P47, AAK1, RP11-162P23.2, UBE4B, RPL6P27, CDS2, KLHL11, ZMYM2, ARHGEF37, TBC1D16, BLTP2, CASZ1, FCGR2C, LLNLF-173C4.1, C3,
FZD4, TRIM25, GATA2, EIF4A1, FASTKD4, SLC2A3P1, SGK1, AL358113.1, ZC3H4, HIPK2, FBXO31, HIGD1A, RNF213, ANO2, HTT, MGAT5, H4C5, MUS81, CAMTA2, ZPR1, TPSAB1, SYS1-DBNDD2, AOX1, SMG1P4, IGF2R,
RPL4, RP11-887P2.3, KCNAB1, PPP1R16B, MGAT4B, SIGLEC1, SACK1A, AC090498.1, MRC1, ADRB2, MTHFR, RP11-490H24.5, IL13RA1, CH17-385C13.2, MTND2P28, EIF4EBP2, MAP2K4, DOCK6, EPAS1, GDF7, SYNE3, FBXW2, NR2C2, DGCR8, TFCP2L1,
RPL7P9, CMTM4, ACP2, LRP1, FMN1, RPS4XP22, STAT5B, SRP68, TPSD1, FOXO3B, ACSL5, MTND4P12, SBF1, EDEM1, ITGAM, LAMA2, CLIC4P1, UQCRFS1P1, DENND11, AC069368.3, CASTOR2, CMA1, C2orf42, POM121B, SAP30L,
MTND4LP30, SRSF5, NAMPTP1, RP11-340I6.6, RP11-51L5.7, PIK3R3, TNFSF13B, C4B_2, NLRC5, TM2D1, JADE2, ACP5, SHC3, DOCK2, HS6ST1P1, CTD-2207O23.12, PTPRB, PKD1P5, ZHX3, GFOD1, GOLGA6L17P, KLHL36, MTRNR2L3, CD163, PDXK,
MICOS10-NBL1, TPSB2, LMTK2, VPS13D, FOSL2, EEF1A1P11, RLIMP2, TMEM87B, SORT1, AC009487.6, TPI1P1, HERC3, EWSR1, ACTL10, RPL7P21, RP11-347C12.3, SACK1F, ZZEF1, HNRNPA1P12, RUBCN, RP11-295K3.1, DNAJC5, ZGPAT, ADAM15, ACOX1,
NEDD8-MDP1, TGFBR1, MAP3K9, C6orf132, TAPBP, VIT, H3C8, MCM9, MRPS12, ABCC1, ELK4, ZC3HAV1, TCAF1P1, SLC36A1, KCNG3, RTEL1P1, CYP2AB1P, UBR4, ACACB, AC007318.5, KLF15, RPS10P3, DPY19L1P2, GRAMD4, COX20P1,
EIF4G2, SMURF2, PTPRJ, F13A1, ITPR2, RP11-540D14.8, FOXK1, AC009065.1, HPS6, CEACAM5, RP11-544O24.2, TAS1R3, CPA3, AC010522.1, ATP5MK, MFSD1, ITGAV, F8, ARRDC2, USP31, CTD-3105H18.16, DOCK9, RP11-514O12.4, ACAP3, CH17-64J14.4,
SLC5A5, CDC42BPB, WBP1L, SETDB1, KCNJ2, ATL2, APOL1, C12orf57, WDR74, MRPL37P1, RREB1, GPAT3, RPS8, IL6R, SLC22A23, PPTC7, ZNF322P1, C19orf44, PKHD1L1, CSF2RB, C22orf23, RAPH1, TATDN2P2, CTD-3138B18.4, HAUS6P1,
DNAJB12, RGPD8, TMEM171, ENO1P4, CDK18, ZNF429, ARPC3P1, TNFRSF10D, NPR1, DOCK1, PKP4, A4GALT, VWF, RP3-347M6.2, KLHDC7A, PIK3R5, FAM20A, PDCD6IPP1, OTOP2, CTD-2207O23.3, USP6NL, BIRC6, PODN, TACR2, SLFN5

Transcription factor: ZNF75A (zinc finger protein 75A)
